# positive regulation of G2/M transition of mitotic cell cycle

Organism: Candida albicans SC5314
Source: Gene Ontology annotations
Aspect: biological process
Evidence codes: IBA biological aspect of ancestor; IEA electronic annotation

Any signaling pathway that activates or increases the activity of a cell cycle cyclin-dependent protein kinase to modulate the switch from G2 phase to M phase of the mitotic cell cycle.

Genes annotated directly (2):
- ZDS1 (Zds1p): involved in, IBA
- MIH1 (putative tyrosine protein phosphatase): involved in, IBA

Genes annotated directly: acts upstream of or within, IEA (9):
CAALFM_C112430WA, CAALFM_C703480WA, CDC5, CLB2, DBF2, GIN4, HOG1, IPL1, KIN3

Further genes annotated to more specific terms (1):
RIM15

Identifier: GO:0010971
Synonyms: positive regulation of mitotic entry
Parent terms: is a regulation of G2/M transition of mitotic cell cycle; is a positive regulation of mitotic cell cycle phase transition; is a positive regulation of cell cycle G2/M phase transition
Regulates: positively regulates G2/M transition of mitotic cell cycle
Child terms with annotated genes: positive regulation of G2/M transition of mitotic cell cycle involved in cellular response to nitrogen starvation (1)
